# Pamiparib

Organism: Homo sapiens
Source: Probes & Drugs

Targets (14):
- PARP1 (poly(ADP-ribose) polymerase 1): inhibitor; biochemical pActivity 8.89; cellular pActivity 8.89; drug target
- PARP10 (poly(ADP-ribose) polymerase family member 10): biochemical pActivity 4.96
- PARP11 (poly(ADP-ribose) polymerase family member 11): biochemical pActivity 5.57
- PARP12 (poly(ADP-ribose) polymerase family member 12): biochemical pActivity 5.62
- PARP2 (poly(ADP-ribose) polymerase 2): inhibitor; biochemical pActivity 9.05
- PARP3 (poly(ADP-ribose) polymerase family member 3): biochemical pActivity 6.95
- PARP8 (poly(ADP-ribose) polymerase family member 8): biochemical pActivity 5.08
- SLC22A6 (solute carrier family 22 member 6): biochemical pActivity 4.32
- SLC22A8 (solute carrier family 22 member 8): biochemical pActivity 4.62
- SLCO1B1 (solute carrier organic anion transporter family member 1B1): biochemical pActivity 4.71
- SLCO1B3 (solute carrier organic anion transporter family member 1B3): biochemical pActivity 4.71
- TIPARP (TCDD inducible poly(ADP-ribose) polymerase): biochemical pActivity 4.96
- TNKS (tankyrase): biochemical pActivity 6.64
- TNKS2 (tankyrase 2): biochemical pActivity 6.48
